Organism: Pseudomonas aeruginosa PAO1
Source: Gene Ontology annotations
Aspect: cellular component
Evidence codes: IBA biological aspect of ancestor

Genes annotated directly (2):
- hisH1: part of, IBA
- hisH2: part of, IBA

GO term: imidazoleglycerol-phosphate synthase complex
Complex that possesses imidazoleglycerol-phosphate synthase activity.
Identifier: GO:0009382
Synonyms: imidazoleglycerol phosphate synthase complex
Parent terms: is a transferase complex; part of cytoplasm
